microRNA set: PAIP2B
Species: Homo sapiens
Database: miEAA, NPInter mature

microRNAs (21):
hsa-miR-1276 hsa-miR-191-3p hsa-miR-3145-3p hsa-miR-4291 hsa-miR-548b-3p hsa-miR-548c-3p hsa-miR-548i hsa-miR-922 hsa-miR-143-3p hsa-miR-3188 hsa-miR-548j-5p hsa-miR-759 hsa-miR-452-3p hsa-miR-548a-5p hsa-miR-606 hsa-miR-145-3p hsa-miR-1283 hsa-miR-198 hsa-miR-3127-5p hsa-miR-548d-3p hsa-miR-589-3p
